Gene set: DG(16:1n7/0:0/22:5n6)
Species: Homo sapiens
Database: Harmonizome dataset HMDB Metabolites of Enzymes
Link: http://www.hmdb.ca/metabolites/HMDB56170
Set type: metabolite
Association: protein-metabolite associations by manual literature curation
Measurement: association by literature curation

Genes (108):
CDC42BPG, SGMS1, ARHGEF28, ROCK2, CHPT1, PCYT1A, PRKCQ, LIPF, DAGLA, SGMS2, PLCB3, RASGRP1, PLCH1, GMIP, AWAT1, PLCD3, PNLIP, DGKE, DGKA, GAL3ST1, ROCK1, AWAT2, CDC42BPB, VAV3, AKAP13,
CDIPT, MOGAT3, DGAT2, STAC3, RAPGEF2, PLEKHM3, PNLIPRP3, DAGLB, TNS2, CDS2, PLCB1, SLC27A1, MYO9B, PRKD3, PNLIPRP2, RASGRP4, VAV2, PLCG2, UNC13A, PLCB4, RAF1, PLCH2, PRKD2, TRPC7, DGKB,
PLPP1, DGAT1, ARAF, DGKQ, LIPG, TRPC3, PLCG1, PLCD1, PITPNM1, PNPLA3, AGK, CDC42BPA, PLCB2, DGKK, PLEKHM1, BRAF, DGKG, PRKD1, CDS1, DEF8, PLCE1, KSR2, MOGAT1, RASGRP2, PRKCE,
PRKCH, PLPP3, PNPLA4, PRKCB, KSR1, DGKH, PLCZ1, DGKD, PGS1, TRPC6, PLCD4, PRKCG, MOGAT2, LPL, PNPLA2, LIPE, UNC13C, CIT, DGAT2L6, ARHGAP45, PRKCA, ARHGAP29, CEL, PRKCZ, PNLIPRP1,
ARHGEF2, DGKI, RASSF1, LIPC, PRKCI, UNC13B, PRKCD, PLPP2
